# histone H3K4me/H3K4me2/H3K4me3 demethylase activity

Organism: Rattus norvegicus
Source: Gene Ontology annotations
Aspect: molecular function
Evidence codes: IBA biological aspect of ancestor; IEA electronic annotation; ISO sequence orthology

Catalysis of the removal of a methyl group from a tri, a di or a monomethyl-lysine residue at position 4 of the histone H3 protein. This is a dioxygenase reaction that is dependent on Fe(II) and 2-oxoglutarate.

Genes annotated directly (5):
- Kdm5a (lysine demethylase 5A): enables, IEA; ISO
- Kdm5d (lysine demethylase 5D): enables, IEA; IBA
- Kdm5c (lysine demethylase 5C): enables, IEA; ISO
- Kdm5b (lysine demethylase 5B): enables, IEA; IBA; ISO
- Riox1 (ribosomal oxygenase 1): enables, ISO

Shown not to apply (1):
- Kdm1b (lysine demethylase 1B): enables, ISO

Identifier: GO:0034647
Synonyms: histone demethylase activity (H3-K4-me3 specific); histone demethylase activity (H3-trimethyl-K4 specific); histone H3-tri/di/monomethyl-lysine-4 demethylase activity
Parent terms: is a 2-oxoglutarate-dependent dioxygenase activity; is a histone H3K4 demethylase activity
